# GATAD2A (GATA zinc finger domain containing 2A)

Organism: Homo sapiens
Source: ChEA3 tissue library, endocrine glands
Content: genes co-expressed with the factor in samples of this tissue

Co-expressed genes (300):
CSNK2A2, MEX3D, TMEM201, RAD18, ZNF787, E2F1, DOHH, TNPO2, TOR1B, BAZ1A, YWHAG, CHAF1A, RCOR1, ZFYVE1, LAMP2, CDK2, MAD2L2, TUBB2A, PI4K2A, BAZ1B, USP12, CH507-236L23.2, CH507-338C24.2, TLCD3A, LRRC59,
ALYREF, POLD2, ILRUN, KPNA4, KIRREL1, MAP1S, ODC1, ZSWIM4, ARL13B, DERL1, PVR, YBX1, FERMT2, HASPIN, LRRC66, CAVIN1, SLC9A6, EIF4H, CABLES2, SGPP1, TRIM62, MCM7, DAPK3, SHOX2, PGAP6,
GNG12, KLHL25, SOCS4, CERS1, C1orf216, ONECUT2, VCF1, YRDC, ZNF324, PEA15, ELF4, KIF24, POLD1, ZNF367, LYPD1, RFK, ASPHD1, EMC8, DHX30, TBC1D22B, TICRR, ZNF887P, USP1, NCAPG2, HSP90AA6P,
PPM1AP1, MTPN, SLC35A2, GPR3, ELK1, ZNF473, PTGER2, C4orf46, TAF9, NUP153, HACD2, VPS18, RAD23B, NUP58, SMG5, SLC3A2, ABCF2, TUFT1, CDKN2A, VOPP1, DTL, VGF, YES1, ETF1, TOP3A,
PSEN1, MED1, NCS1, ATAD2, SET, ULBP3, AL365181.1, ZNF35, ZNF282, RPS6KA3, PSMD8, MEX3B, AC004980.10, WNT16, STAC, CENPQ, YTHDF2, ZNF317, EZH2, THAP12P3, XKR6, DDX47, B3GNT5, RHEB, CSAG1,
RFLNB, SNAPC2, BATF3, GLRB, UBQLN1, ZDHHC9, ELL, DCAF15, RRAGD, ZNF142, FANCB, SEC61A2, PAK2, CTD-2561J22.2, POM121, PVRIG2P, ST6GALNAC4, GAS2L3, RAB8B, RBBP8, UBQLN4, RRN3, IP6K1, GARS1, PLAGL2,
ERF, UBAP1, MAPRE1, PIP4K2C, KLHL26, SLC25A1P5, FBXO33, RUSC1, RBM24, GLO1, OXSR1, TAF5, ADAT3, CEND1, MAPKAPK2, WDR49, MAGEC2, ZBTB11, PHLDA2, ADCY10, ZSCAN20, CYCS, CFHR3, SENP1, KLF16,
PPP1R18, ZNF654, COPS3, GJC2, PLEKHF2, GBA1, SGCB, PAGE2, NEU1, HIF1A, RAB5IF, CDKN2B, CH17-431G21.1, GET3, GPNMB, OVOL3, RELB, SLC6A8, MAGEA2, TET3, MEX3C, SLBP, URB2, CRK, TUBB3,
NCR3LG1, ANKRD13B, DMRTA1, LRIF1, DEGS1, RSPH4A, CDC25A, E2F3, SACK1G, TRMT61A, BTBD1, UBE2SP1, RBL1, XPO6, THAP1, KHDRBS3, MCM2, GLA, DNA2, MCM10, WLS, AK4, LINC02693, ATXN1L, C2orf66,
ZNF184, NFKBIB, ADAM11, SF3A2, REPIN1, USP36, M6PR, MAGEA12, RAVER1, PNP, SPATA31F1, SOWAHD, H2AX, ZNF433, GDF1, PPT1, ATG4D, BICD2, NOP9, CLCF1, ZNF878, CDCA4, PLK4, PPP1R15A, HMGB1P14,
WIPF2, RP11-1070B7.2, RP13-228J13.8, CAP1, IFRD1, ALKBH1, DONSON, RFC5, GPRIN1, MMGT1, AGFG1, CDH24, SLC16A1, CNTNAP4, FEN1, TFRC, E2F8, STK38, NUFIP2, SERPINB2, POLR3D, KHSRP, HSPH1, BRI3, HDGFL1,
RNF138, DNMT1, AOC2, MAGEA2B, ERCC6L, DDX20, CTU1, CBL, CDC6, CDKN2AIP, LRRC8E, SEC16A, TRIM25, MUL1, MTND4P32, RAB5C, SPAG1, RFC3, RLF, CSAG4, MXD1, OSTM1, TMEM38B, GGN, SMURF1
